APC truncation mutants are not K63 polyubiquitinated
Homo sapiens, Harmonizome dataset Reactome Pathways 2014

Link: http://www.reactome.org/PathwayBrowser/#/R-HSA-5467333
Set type: pathway

Genes (82):
- AMER1 (APC membrane recruitment protein 1)
- APC (APC regulator of Wnt signaling pathway)
- AXIN1 (axin 1)
- AXIN2 (axin 2)
- BTRC (beta-transducin repeat containing E3 ubiquitin protein ligase)
- CSNK1A1 (casein kinase 1 alpha 1)
- CTBP1 (C-terminal binding protein 1)
- CTBP2 (C-terminal binding protein 2)
- CTNNB1 (catenin beta 1)
- CUL1 (cullin 1)
- FRAT1 (FRAT regulator of Wnt signaling pathway 1)
- FRAT2 (FRAT regulator of Wnt signaling pathway 2)
- GSK3B (glycogen synthase kinase 3 beta)
- HDAC1 (histone deacetylase 1)
- LEF1 (lymphoid enhancer binding factor 1)
- PPP2CA (protein phosphatase 2 catalytic subunit alpha)
- PPP2CB (protein phosphatase 2 catalytic subunit beta)
- PPP2R1A (protein phosphatase 2 scaffold subunit Aalpha)
- PPP2R1B (protein phosphatase 2 scaffold subunit Abeta)
- PPP2R5A (protein phosphatase 2 regulatory subunit B'alpha)
- PPP2R5B (protein phosphatase 2 regulatory subunit B'beta)
- PPP2R5C (protein phosphatase 2 regulatory subunit B'gamma)
- PPP2R5D (protein phosphatase 2 regulatory subunit B'delta)
- PPP2R5E (protein phosphatase 2 regulatory subunit B'epsilon)
- PSMA1 (proteasome 20S subunit alpha 1)
- PSMA2 (proteasome 20S subunit alpha 2)
- PSMA3 (proteasome 20S subunit alpha 3)
- PSMA4 (proteasome 20S subunit alpha 4)
- PSMA5 (proteasome 20S subunit alpha 5)
- PSMA6 (proteasome 20S subunit alpha 6)
- PSMA7 (proteasome 20S subunit alpha 7)
- PSMA8 (proteasome 20S subunit alpha 8)
- PSMB1 (proteasome 20S subunit beta 1)
- PSMB10 (proteasome 20S subunit beta 10)
- PSMB11 (proteasome subunit beta 11)
- PSMB2 (proteasome 20S subunit beta 2)
- PSMB3 (proteasome 20S subunit beta 3)
- PSMB4 (proteasome 20S subunit beta 4)
- PSMB5 (proteasome 20S subunit beta 5)
- PSMB6 (proteasome 20S subunit beta 6)
- PSMB7 (proteasome 20S subunit beta 7)
- PSMB8 (proteasome 20S subunit beta 8)
- PSMB9 (proteasome 20S subunit beta 9)
- PSMC1 (proteasome 26S subunit, ATPase 1)
- PSMC2 (proteasome 26S subunit, ATPase 2)
- PSMC3 (proteasome 26S subunit, ATPase 3)
- PSMC4 (proteasome 26S subunit, ATPase 4)
- PSMC5 (proteasome 26S subunit, ATPase 5)
- PSMC6 (proteasome 26S subunit, ATPase 6)
- PSMD1 (proteasome 26S subunit, non-ATPase 1)
- PSMD10 (proteasome 26S subunit, non-ATPase 10)
- PSMD11 (proteasome 26S subunit, non-ATPase 11)
- PSMD12 (proteasome 26S subunit, non-ATPase 12)
- PSMD13 (proteasome 26S subunit, non-ATPase 13)
- PSMD14 (proteasome 26S subunit, non-ATPase 14)
- PSMD2 (proteasome 26S subunit ubiquitin receptor, non-ATPase 2)
- PSMD3 (proteasome 26S subunit, non-ATPase 3)
- PSMD4 (proteasome 26S subunit ubiquitin receptor, non-ATPase 4)
- PSMD5 (proteasome 26S subunit, non-ATPase 5)
- PSMD6 (proteasome 26S subunit, non-ATPase 6)
- PSMD7 (proteasome 26S subunit, non-ATPase 7)
- PSMD8 (proteasome 26S subunit, non-ATPase 8)
- PSMD9 (proteasome 26S subunit, non-ATPase 9)
- PSME1 (proteasome activator subunit 1)
- PSME2 (proteasome activator subunit 2)
- PSME3 (proteasome activator subunit 3)
- PSME4 (proteasome activator subunit 4)
- PSMF1 (proteasome inhibitor subunit 1)
- RBX1 (ring-box 1)
- RPS27A (ribosomal protein S27a)
- SKP1 (S-phase kinase associated protein 1)
- TCF7 (transcription factor 7)
- TCF7L1 (transcription factor 7 like 1)
- TCF7L2 (transcription factor 7 like 2)
- TLE1 (TLE family member 1, transcriptional corepressor)
- TLE2 (TLE family member 2, transcriptional corepressor)
- TLE3 (TLE family member 3, transcriptional corepressor)
- TLE4 (TLE family member 4, transcriptional corepressor)
- TLE5 (TLE family member 5, transcriptional modulator)
- UBA52 (ubiquitin A-52 residue ribosomal protein fusion product 1)
- UBB (ubiquitin B)
- UBC (ubiquitin C)
